neuropeptide receptor binding
Homo sapiens, Gene Ontology annotations

Binding to a neuropeptide receptor.

Identifier: GO:0071855
Parent terms: is a G protein-coupled receptor binding
Child terms with annotated genes: apelin receptor binding (2); bombesin receptor binding (4); cholecystokinin receptor binding (1); galanin receptor binding (2); growth hormone-releasing hormone receptor binding (1); kisspeptin receptor binding (1); melanin-concentrating hormone receptor binding (3); melanocortin receptor binding (5); neurokinin receptor binding (3); neuropeptide Y receptor binding (4); orexigenic neuropeptide QRFP receptor binding (1); prolactin-releasing peptide receptor binding (1); somatostatin receptor binding (1); vasoactive intestinal polypeptide receptor binding (2); orexin receptor binding (1); neuromedin U receptor binding (1); corticotropin-releasing hormone receptor binding (5)
Aspect: molecular function
Evidence codes: IBA biological aspect of ancestor; IMP mutant phenotype; IPI physical interaction

Genes annotated directly (2):
- NPPA (natriuretic peptide A): enables, IMP PMID:19646991
- NTS (neurotensin): enables, IPI with SORL1 PMID:11294867; IBA

Further genes annotated to more specific terms (38):
- PMCHL2 (pro-melanin concentrating hormone like 2 (pseudogene))
- PYY (peptide YY)
- CRH (corticotropin releasing hormone)
- EDN3 (endothelin 3)
- GHRH (growth hormone releasing hormone)
- NPY (neuropeptide Y)
- PMCH (pro-melanin concentrating hormone)
- MRAP (melanocortin 2 receptor accessory protein)
- APELA (apelin receptor early endogenous ligand)
- GAL (galanin and GMAP prepropeptide)
- UCN3 (urocortin 3)
- PPY (pancreatic polypeptide)
- TAC3 (tachykinin precursor 3)
- QRFP (pyroglutamylated RFamide peptide)
- POMC (proopiomelanocortin)
- APLN (apelin)
- UCN (urocortin)
- PYY3 (peptide YY 3 (pseudogene))
- NMU (neuromedin U)
- HCRT (hypocretin neuropeptide precursor)
- PRLH (prolactin releasing hormone)
- SPX (spexin hormone)
- VIP (vasoactive intestinal peptide)
- GNAO1 (G protein subunit alpha o1)
- ASIP (agouti signaling protein)
- MRAP2 (melanocortin 2 receptor accessory protein 2)
- NMB (neuromedin B)
- CCKBR (cholecystokinin B receptor)
- SHANK1 (SH3 and multiple ankyrin repeat domains 1)
- EDN1 (endothelin 1)
- EDN2 (endothelin 2)
- UCN2 (urocortin 2)
- TAC1 (tachykinin precursor 1)
- PMCHL1 (pro-melanin concentrating hormone like 1 (pseudogene))
- ADCYAP1 (adenylate cyclase activating polypeptide 1)
- TAC4 (tachykinin precursor 4)
- KISS1 (KiSS-1 metastasis suppressor)
- AGRP (agouti related neuropeptide)
